Organism: Homo sapiens
Source: miEAA, MNDR precursor

microRNAs (1):
- hsa-mir-146a

microRNA set: Uveitis
